# Frs2-mediated activation

Organism: Homo sapiens
Source: Harmonizome dataset Reactome Pathways 2014
Set type: pathway

Genes (25):
BRAF, CDK1, CRKL, FRS2, HRAS, IL6, IL6R, IL6ST, JAK1, JAK2, KRAS, MAP2K1, MAP2K2, MAPK1, MAPK3, NGF, NRAS, NTRK1, PLCG1, PTPN11, RAF1, RAP1A, RAPGEF1, TYK2, YWHAB

Link: http://www.reactome.org/PathwayBrowser/#/R-HSA-170968
